microRNA set: epithelial cilium movement
Species: Homo sapiens
Database: miEAA, miRPathDB GO Biological process mature

microRNAs (1):
- hsa-miR-148b-3p
